# Upper limb muscle hypertrophy

Organism: Homo sapiens
Source: Human Phenotype Ontology gene annotations

Abnormal increase in muscle size and mass of one or both arms not due to training.

Genes in whose patients this phenotype was looked for and not seen (1):
- ATP2A2 (ATPase sarcoplasmic/endoplasmic reticulum Ca2+ transporting 2): Rhabdomyolysis 2 (OMIM:621236, 0/12)

Further genes annotated to more specific terms (2):
- LMNA (lamin A/C)
- PLEC (plectin)

Identifier: HP:0040265
Parent terms: is a Abnormality of the musculature of the upper limbs; is a Skeletal muscle hypertrophy
Child terms with annotated genes: Proximal upper limb muscle hypertrophy (2)
